Organism: Homo sapiens
Source: Enrichr library BioPlex 2017
Set type: proteins that physically interact with the named protein or belong to its complex
Resource: http://bioplex.hms.harvard.edu/

Genes (34):
PRXL2A, STX8, GPHRB, LTAP1, IGSF8, ADCY6, GPRC5C, EDA, ZDHHC9, LEMD2, NDUFS6, RETSAT, GPD2, CHSY3, THEM6, PIGQ, KCNJ11, NDUFS4, SCAMP4, ZMPSTE24, TYW1, STX7, TMEM205, NDUFA12, SGPP1,
PIP4P2, MTARC1, ZDHHC18, ROBO1, VTI1B, SELENOT, GOLIM4, NDC1, TEX264

Gene set: GDPD5
